Organism: Homo sapiens
Source: Harmonizome dataset Reactome Pathways 2024
Set type: pathway
Association: protein-pathway associations from curated pathways
Measurement: association by literature curation

Genes (139):
- E2F4 (E2F transcription factor 4)
- PPP2R2A (protein phosphatase 2 regulatory subunit Balpha)
- E2F1 (E2F transcription factor 1)
- PPP2R1B (protein phosphatase 2 scaffold subunit Abeta)
- MCM6 (minichromosome maintenance complex component 6)
- CCNA1 (cyclin A1)
- MYBL2 (MYB proto-oncogene like 2)
- CABLES1 (Cdk5 and Abl enzyme substrate 1)
- PPP2CB (protein phosphatase 2 catalytic subunit beta)
- PSMC3 (proteasome 26S subunit, ATPase 3)
- CDC25A (cell division cycle 25A)
- HDAC1 (histone deacetylase 1)
- CDKN2A (cyclin dependent kinase inhibitor 2A)
- MNAT1 (MNAT1 component of CDK activating kinase)
- ORC2 (origin recognition complex subunit 2)
- RB1 (RB transcriptional corepressor 1)
- CDC45 (cell division cycle 45)
- DHFR (dihydrofolate reductase)
- CDKN2B (cyclin dependent kinase inhibitor 2B)
- RBL1 (RB transcriptional corepressor like 1)
- WEE1 (WEE1 G2 checkpoint kinase)
- PSMD12 (proteasome 26S subunit, non-ATPase 12)
- CDK7 (cyclin dependent kinase 7)
- PSMB6 (proteasome 20S subunit beta 6)
- MYC (MYC proto-oncogene, bHLH transcription factor)
- PSMD8 (proteasome 26S subunit, non-ATPase 8)
- MCM5 (minichromosome maintenance complex component 5)
- CCNH (cyclin H)
- MCM3 (minichromosome maintenance complex component 3)
- ORC1 (origin recognition complex subunit 1)
- LIN9 (lin-9 DREAM MuvB core complex component)
- CDKN1B (cyclin dependent kinase inhibitor 1B)
- PSMC6 (proteasome 26S subunit, ATPase 6)
- CDK2 (cyclin dependent kinase 2)
- ORC6 (origin recognition complex subunit 6)
- MAX (MYC associated transcriptional regulator X)
- PSMD11 (proteasome 26S subunit, non-ATPase 11)
- CDKN2C (cyclin dependent kinase inhibitor 2C)
- PSMD1 (proteasome 26S subunit, non-ATPase 1)
- PSMD7 (proteasome 26S subunit, non-ATPase 7)
- CDKN1C (cyclin dependent kinase inhibitor 1C)
- POLE (DNA polymerase epsilon, catalytic subunit)
- CDKN1A (cyclin dependent kinase inhibitor 1A)
- POLA2 (DNA polymerase alpha 2, accessory subunit)
- SKP2 (S-phase kinase associated protein 2)
- POLE3 (DNA polymerase epsilon 3, accessory subunit)
- TK1 (thymidine kinase 1)
- GMNN (geminin DNA replication inhibitor)
- RBL2 (RB transcriptional corepressor like 2)
- PSMA1 (proteasome 20S subunit alpha 1)
- PSMB3 (proteasome 20S subunit beta 3)
- TOP2A (DNA topoisomerase II alpha)
- ORC5 (origin recognition complex subunit 5)
- PSMC5 (proteasome 26S subunit, ATPase 5)
- PSMA2 (proteasome 20S subunit alpha 2)
- CKS1B (CDC28 protein kinase regulatory subunit 1B)
- E2F3 (E2F transcription factor 3)
- MCM7 (minichromosome maintenance complex component 7)
- PRIM2 (DNA primase subunit 2)
- CCND2 (cyclin D2)
- ADRM1 (ADRM1 26S proteasome ubiquitin receptor)
- CDT1 (chromatin licensing and DNA replication factor 1)
- MCM4 (minichromosome maintenance complex component 4)
- LIN52 (lin-52 DREAM MuvB core complex component)
- RPA4 (replication protein A4)
- PPP2CA (protein phosphatase 2 catalytic subunit alpha)
- PSMA3 (proteasome 20S subunit alpha 3)
- RBBP4 (RB binding protein 4, chromatin remodeling factor)
- CUL1 (cullin 1)
- E2F2 (E2F transcription factor 2)
- PSMC4 (proteasome 26S subunit, ATPase 4)
- TYMS (thymidylate synthetase)
- DBF4 (DBF4-CDC7 kinase regulatory subunit)
- PSMA7 (proteasome 20S subunit alpha 7)
- DYRK1A (dual specificity tyrosine phosphorylation regulated kinase 1A)
- E2F5 (E2F transcription factor 5)
- PSMC1 (proteasome 26S subunit, ATPase 1)
- ORC3 (origin recognition complex subunit 3)
- PPP2R1A (protein phosphatase 2 scaffold subunit Aalpha)
- RPA2 (replication protein A2)
- CDKN2D (cyclin dependent kinase inhibitor 2D)
- CCND1 (cyclin D1)
- PCNA (proliferating cell nuclear antigen)
- ORC4 (origin recognition complex subunit 4)
- ABL1 (ABL proto-oncogene 1, non-receptor tyrosine kinase)
- CDC7 (cell division cycle 7)
- PSMD14 (proteasome 26S subunit, non-ATPase 14)
- UBB (ubiquitin B)
- JAK2 (Janus kinase 2)
- CCNA2 (cyclin A2)
- CCNE1 (cyclin E1)
- PSMB5 (proteasome 20S subunit beta 5)
- PSMC2 (proteasome 26S subunit, ATPase 2)
- AKT3 (AKT serine/threonine kinase 3)
- PSMB4 (proteasome 20S subunit beta 4)
- PSMB2 (proteasome 20S subunit beta 2)
- PSMD13 (proteasome 26S subunit, non-ATPase 13)
- POLE2 (DNA polymerase epsilon 2, accessory subunit)
- FBXO5 (F-box protein 5)
- AKT1 (AKT serine/threonine kinase 1)
- PSMA6 (proteasome 20S subunit alpha 6)
- RRM2 (ribonucleotide reductase regulatory subunit M2)
- PSMD2 (proteasome 26S subunit ubiquitin receptor, non-ATPase 2)
- CDK1 (cyclin dependent kinase 1)
- CDK4 (cyclin dependent kinase 4)
- SEM1 (SEM1 26S proteasome subunit)
- CDC6 (cell division cycle 6)
- POLE4 (DNA polymerase epsilon 4, accessory subunit)
- PPP2R3B (protein phosphatase 2 regulatory subunit B''beta)
- SRC (SRC proto-oncogene, non-receptor tyrosine kinase)
- LYN (LYN proto-oncogene, Src family tyrosine kinase)
- PSMB1 (proteasome 20S subunit beta 1)
- CCNB1 (cyclin B1)
- PSMA4 (proteasome 20S subunit alpha 4)
- CDK6 (cyclin dependent kinase 6)
- SKP1 (S-phase kinase associated protein 1)
- TFDP1 (transcription factor Dp-1)
- UBC (ubiquitin C)
- TFDP2 (transcription factor Dp-2)
- PTK6 (protein tyrosine kinase 6)
- MCM8 (minichromosome maintenance 8 homologous recombination repair factor)
- MCM2 (minichromosome maintenance complex component 2)
- CCNE2 (cyclin E2)
- UBA52 (ubiquitin A-52 residue ribosomal protein fusion product 1)
- E2F6 (E2F transcription factor 6)
- LIN54 (lin-54 DREAM MuvB core complex component)
- PSMD3 (proteasome 26S subunit, non-ATPase 3)
- PRIM1 (DNA primase subunit 1)
- RPA3 (replication protein A3)
- AKT2 (AKT serine/threonine kinase 2)
- MCM10 (minichromosome maintenance 10 replication initiation factor)
- PSMA5 (proteasome 20S subunit alpha 5)
- PSMB7 (proteasome 20S subunit beta 7)
- LIN37 (lin-37 DREAM MuvB core complex component)
- RPA1 (replication protein A1)
- POLA1 (DNA polymerase alpha 1, catalytic subunit)
- PSMD6 (proteasome 26S subunit, non-ATPase 6)
- CCND3 (cyclin D3)
- RPS27A (ribosomal protein S27a)

Gene list: Mitotic G1 phase and G1/S transition
Link: https://reactome.org/PathwayBrowser/#/R-HSA-453279
